hsa-miR-503-5p
Homo sapiens, Harmonizome dataset MiRTarBase microRNA Targets

Link: http://mirtarbase.mbc.nctu.edu.tw/php/detail.php?mirtid=MIRT000642
Set type: microRNA
Association: target gene-microRNA associations from low-throughput or high-throughput microRNA targeting studies
Measurement: association by data aggregation

Genes (57):
UBFD1, CUZD1, CCNG2, CDC25A, AHSA1, NUCKS1, SBF1, DHFR, CMTM4, CCNE1, HNRNPK, CTSD, MTPN, CTSA, DLST, MCM7, HDGF, RPL23, RPL18A, MATCAP1, TOMM20, FGF2, UHMK1, KIAA1671, CDC14A,
ATP6V1B2, SIAH2, SPNS1, AGO1, CCND1, LIX1L, MRPS23, RCC1L, FARSA, CHEK1, CCNF, RPL15, MT1E, HEXIM1, SF3B3, DCLRE1A, ATF6, ANLN, IVD, CDKN1A, MRPL10, B4GALT5, PIK3R4, VEGFA, CLTC,
RPS6KA3, RPS5, CDK12, CCNE2, TUT1, WEE1, MRGBP
